Disease: Joubert syndrome 20
Species: Rattus norvegicus
Database: Rat Genome Database disease ontology annotations
Description: A Joubert syndrome that has material basis in compound heterozygous mutation in the TMEM231 gene on chromosome 16q23.
Identifier: DOID:0110989
Synonyms: JBTS20
Parent terms: is a Joubert syndrome
Evidence codes: ISO sequence orthology

Genes annotated directly (2):
- Glis2 (GLIS family zinc finger 2): ISO from ClinVar PMID:25741868
- Tmem231 (transmembrane protein 231): ISO from OMIM; ISO from ClinVar PMID:16199547
